# TG(20:1(11Z)/20:3(5Z,8Z,11Z)/18:4(6Z,9Z,12Z,15Z))

Organism: Homo sapiens
Source: Harmonizome dataset HMDB Metabolites of Enzymes
Set type: metabolite
Association: protein-metabolite associations by manual literature curation
Measurement: association by literature curation

Genes (34):
- APOA1 (apolipoprotein A1)
- APOA4 (apolipoprotein A4)
- APOA5 (apolipoprotein A5)
- APOB (apolipoprotein B)
- APOC3 (apolipoprotein C3)
- APOE (apolipoprotein E)
- CD36 (CD36 molecule (CD36 blood group))
- CEL (carboxyl ester lipase)
- CES1 (carboxylesterase 1)
- CETP (cholesteryl ester transfer protein)
- CPT1A (carnitine palmitoyltransferase 1A)
- CPT1B (carnitine palmitoyltransferase 1B)
- CPT2 (carnitine palmitoyltransferase 2)
- DGAT1 (diacylglycerol O-acyltransferase 1)
- DGAT2 (diacylglycerol O-acyltransferase 2)
- LIPA (lipase A, lysosomal acid type)
- LIPC (lipase C, hepatic type)
- LIPE (lipase E, hormone sensitive type)
- LIPF (lipase F, gastric type)
- LIPG (lipase G, endothelial type)
- LPL (lipoprotein lipase)
- MGLL (monoglyceride lipase)
- MOGAT1 (monoacylglycerol O-acyltransferase 1)
- MOGAT2 (monoacylglycerol O-acyltransferase 2)
- MOGAT3 (monoacylglycerol O-acyltransferase 3)
- MTTP (microsomal triglyceride transfer protein)
- P4HB (prolyl 4-hydroxylase subunit beta)
- PLB1 (phospholipase B1)
- PNLIP (pancreatic lipase)
- PNLIPRP1 (pancreatic lipase related protein 1)
- PNLIPRP2 (pancreatic lipase related protein 2 (gene/pseudogene))
- PNPLA3 (patatin like domain 3, 1-acylglycerol-3-phosphate O-acyltransferase)
- PNPLA4 (patatin like domain 4, phospholipase and triacylglycerol lipase)
- SLC27A1 (solute carrier family 27 member 1)

Link: http://www.hmdb.ca/metabolites/HMDB50541
